multiple symmetrical lipomatosis
Homo sapiens, Harmonizome dataset DISEASES Text-mining Gene-Disease Association Evidence Scores

Set type: disease
Association: gene-disease associations from automated text-mining of biomedical literature
Measurement: association by text-mining

Genes (7):
UCP1, GSK3B, RETN, LEP, SELP, VCAM1, PPARG
